Gene list: GOMF_POTASSIUM_CHANNEL_ACTIVATOR_ACTIVITY
Species: Homo sapiens
Database: MSigDB 2026.2.Hs, GO molecular function
Description: potassium channel activator activity
Exact source: GO:0099104

Members (11):
LRRC26, LRRC52, LRRC38, ANK2, GNG2, FHL1, AKT1, GNB1, AKAP9, ABCC9, LRRC55
